Organism: Caenorhabditis elegans
Source: WormBase phenotype annotations

Genes whose perturbation gives this phenotype (34):
- perm-3 (ER membrane protein complex subunit 4): (RNAi) WBPaper00042060
- lev-8 (AcetylCholine Receptor): (allele) WBPaper00031930; (allele) WBPaper00034730; (allele) WBPaper00035074
- emc-6 (ER membrane protein complex subunit 6): (allele) WBPaper00042060; (RNAi) WBPaper00042060
- ric-3 (Resistance to inhibitors of cholinesterase protein 3): (allele) WBPaper00035548
- unc-74: (allele) WBPaper00000484; (allele) WBPaper00035548
- lev-10 (CUB domain-containing protein): (allele) WBPaper00000484; (allele) WBPaper00038066
- egl-8 (1-phosphatidylinositol 4,5-bisphosphate phosphodiesterase;1-phosphatidylinositol 4,5-bisphosphate phosphodiesterase beta egl-8;Phosphoinositide phospholipase C): (RNAi) WBPaper00026608
- daf-19 (RFX-like transcription factor daf-19): (allele) WBPaper00032252
- unc-38 (Acetylcholine receptor subunit alpha-type unc-38): (allele) WBPaper00000031; (allele) WBPaper00000484; (allele) WBPaper00034730; 1 more
- emc-2 (ER membrane protein complex subunit 2): (RNAi) WBPaper00042060
- lev-11: (allele) WBPaper00000484
- exoc-7 (Exocyst complex component 7): (allele) WBPaper00040841
- lev-9 (Protein lev-9): (allele) WBPaper00000484; (allele) WBPaper00038066
- unc-22 (Twitchin;non-specific serine/threonine protein kinase): (allele) WBPaper00000484; (allele) WBPaper00035074; (allele) WB:WBVar00142944
- eat-18 (uncharacterized protein): (allele) WBPaper00038066
- molo-1 (MOLO1 domain-containing protein): (allele) WBPaper00041475
- Y105E8B.17: (allele) WBPaper00040841
- lev-1 (Acetylcholine receptor subunit beta-type lev-1): (allele) WBPaper00000484; (allele) WBPaper00031930
- nra-2 (Nicalin): (allele) WBPaper00034730
- mrpl-1 (39S ribosomal protein L1, mitochondrial): (allele) WBPaper00042060; (RNAi) WBPaper00042060
- fer-1 (C2 domain-containing protein;Sperm vesicle fusion protein fer-1): (allele) WBPaper00044487
- nra-4 (Nicotinic receptor-associated protein 4): (allele) WBPaper00034730
- unc-50 (Protein unc-50): (allele) WBPaper00000484; (allele) WBPaper00035074; (RNAi) WBPaper00028984; 1 more
- itr-1 (Inositol 1,4,5-trisphosphate receptor itr-1): (RNAi) WBPaper00026608
- unc-29 (Acetylcholine receptor subunit beta-type unc-29): (allele) WBPaper00000031; (allele) WBPaper00000484; (allele) WBPaper00035548
- rpy-1 (43 kDa receptor-associated protein of the synapse homolog): (allele) WB:WBVar00249427
- lat-1 (Latrophilin-like protein 1): (RNAi) WBPaper00006420
- emc-3 (ER membrane protein complex subunit 3): (RNAi) WBPaper00042060
- hlb-1 (Liprin-beta homolog): (allele) WBPaper00033002
- exoc-8 (Exocyst component Exo84 C-terminal domain-containing protein;PH domain-containing protein): (allele) WBPaper00040841
- emc-1 (ER membrane protein complex subunit 1;WD_REPEATS_REGION domain-containing protein): (RNAi) WBPaper00042060
- unc-63 (Acetylcholine receptor subunit alpha-type unc-63): (allele) WBPaper00000031; (allele) WBPaper00000484; (allele) WBPaper00027611; 4 more
- alh-6 (Aldehyde dehydrogenase domain-containing protein;L-glutamate gamma-semialdehyde dehydrogenase): (RNAi) WBPaper00042060
- rpt-6 (26S proteasome regulatory subunit 8): (allele) WB:WBVar00251524

Further genes annotated to more specific terms (37):
cnb-1 egl-17 egl-2 unc-59 lin-7 egl-23 exp-2 egl-13 bath-42 unc-103 unc-93 egl-15 sup-9 unc-54 unc-58 sup-10 ser-1 unc-53 cnp-3 unc-85 unc-43 egl-38 egl-36 exp-3 tax-6
egl-33 egl-30 egl-24 lin-29 egl-5 unc-86 paqr-2 egl-26 egl-31 egl-1 unc-68 sdc-1

Phenotype: levamisole resistant
Animals fail to respond to the concentration of levamisole that elicits a response in control animals. Alternatively, animals require increased concentration or longer exposure to this compound to elicit the response compared to control animals. In C. elegans resistance to levamisole is often assayed via body contraction response, ventral tail curling response etc.
Identifier: WBPhenotype:0000421
Parent terms: is a levamisole response variant; is a chemical resistant; is a cholinergic agonist resistant
Child terms with annotated genes: head levamisole resistant (2); body levamisole resistant (2); egg laying levamisole resistant (36)
